# PMC3025384__F2

Organism: Homo sapiens
Source: Harmonizome dataset PFOCR Pathway Figure Associations 2024
Set type: pathway
Association: protein-pathway associations extracted from figures in published literature
Measurement: association by literature curation

JAK/STAT3 signaling pathway transmits information from cytokine/chemical signals outside the cell, through the cell membrane, and into the gene promoters on the DNA in the cell nucleus, which causes DNA transcription and activity in the cell (Pathway Figure Optical Character Recognition, )

Genes (8):
- CTNNB1 (catenin beta 1)
- TLR4 (toll like receptor 4)
- TRAF6 (TNF receptor associated factor 6)
- SMAD7 (SMAD family member 7)
- MTOR (mechanistic target of rapamycin kinase)
- STAT3 (signal transducer and activator of transcription 3)
- NLK (nemo like kinase)
- MYD88 (MYD88 innate immune signal transduction adaptor)

Study: PMC3025384
Link: https://pfocr.wikipathways.org/figures/PMC3025384__F2.html
